increased granulosa cell apoptosis
Mus musculus, Mouse Genome Informatics, Mammalian Phenotype annotations of single-gene genotypes

increase in the timing or the number of granulsa cells undergoing programmed cell death

Identifier: MP:0013508
Parent terms: is a increased ovary apoptosis; is a abnormal granulosa cell apoptosis

Genes whose perturbation gives this phenotype (12):
- Gclm (glutamate-cysteine ligase, modifier subunit): Gclm<tm1Tjka>/Gclm<tm1Tjka> PMID:26083875
- Taf4b (TATA-box binding protein associated factor 4b): Taf4b<tm1Rtj>/Taf4b<tm1Rtj> PMID:17207475
- Tmco1 (transmembrane and coiled-coil domains 1): Tmco1<tm1Tsta>/Tmco1<tm1Tsta> PMID:29467381
- Clpp (caseinolytic mitochondrial matrix peptidase proteolytic subunit): Clpp<Gt(IST11134F10)Tigm>/Clpp<Gt(IST11134F10)Tigm> PMID:23851121
- Abhd2 (abhydrolase domain containing 2): Abhd2<em1Lshko>/Abhd2<em1Lshko> PMID:34568325; Abhd2<em1Lshko>/Abhd2<+> PMID:34568325
- Cyp19a1 (cytochrome P450, family 19, subfamily a, polypeptide 1): Cyp19a1<tm1Esi>/Cyp19a1<tm1Esi> PMID:10875266
- Nr2c2 (nuclear receptor subfamily 2, group C, member 2): Nr2c2<tm1Chc>/Nr2c2<tm1Chc> PMID:18174360
- Cpeb3 (cytoplasmic polyadenylation element binding protein 3): Cpeb3<em1Gaoxu>/Cpeb3<em1Gaoxu> PMID:34930897
- Bmi1 (Bmi1 proto-oncogene, polycomb ring finger): Bmi1<tm1Brn>/Bmi1<tm1Brn> PMID:30906217
- Crybb2 (crystallin, beta B2): Crybb2<tm1Itl>/Crybb2<tm1Itl> PMID:25245288
- Gja1 (gap junction protein, alpha 1): Gja1<M1Jrt>/Gja1<+> PMID:19259389
- Atr (ataxia telangiectasia and Rad3 related): Atr<tm1Ofc>/Atr<tm1Ofc> PMID:31489491
